Organism: Homo sapiens
Source: Harmonizome dataset GO Biological Process Annotations 2025
Set type: biological process
Association: gene-biological process associations from curated gene annotations
Measurement: association by literature curation

Genes (58):
CIRBP MAPKAPK2 TARDBP DAZ3 SYNCRIP TENT5C MEIOC NRDE2 METTL14 IGF2BP3 YBX1 PAIP1 DAZ4 ZAR1 TENT5D TENT5B DHX9 BOLL AXIN2 HNRNPD DAZ1 THRAP3 FAM76B E2F1 QKI
RBM24 HNRNPU DND1 NOCT NICOL1 RBM47 IREB2 IGF2BP1 RBM38 MYD88 DAZ2 TAF15 HNRNPC TIRAP DAZL EIF4ENIF1 ANGEL2 HNRNPA0 ZC3H14 FUS SLC11A1 ZFP36 PABPC1 TENT5A IGF2BP2
GDNF ELAVL4 MAPK14 CSDE1 ELAVL1 CPAMD8 YBX3 LARP1

Gene list: mRNA stabilization
Prevention of degradation of mRNA molecules. In the absence of compensating changes in other processes, the slowing of mRNA degradation can result in an overall increase in the population of active mRNA molecules. (Gene Ontology, GO_0048255)
Link: http://amigo.geneontology.org/amigo/term/GO:0048255
